microRNA: hsa-miR-195-5p
Species: Homo sapiens
Database: ENCORI (starBase), predicted sites supported by Argonaute CLIP-seq

Targets (2763):
A1CF, AADAT, AAGAB, AAK1, AASDHPPT, ABCB1, ABCB6, ABCB8, ABCC10, ABCC5, ABCF2, ABCF2-H2BK1, ABCF3, ABHD2, ABHD4, ABI2, ABL2, ABLIM1, AC004687.2, AC006030.1, AC007192.1, AC010422.3, AC010422.8, AC018809.3, AC022384.1,
AC026954.2, AC046185.1, AC068946.2, AC084337.2, AC092143.1, AC093884.1, AC104452.1, AC106886.5, AC116366.1, AC124312.1, AC132217.2, AC253536.7, ACAD9, ACBD5, ACD, ACO1, ACOX1, ACP2, ACSL1, ACSL3, ACSL4, ACSS2, ACTR2, ACVR2A, ACVR2B,
ADAM10, ADAM9, ADAMTS1, ADAMTS5, ADAMTS6, ADAR, ADARB1, ADAT2, ADCY1, ADCY6, ADD1, ADGRF5, ADGRG6, ADGRL1, ADGRL2, ADM, ADNP2, ADRA2C, ADRB2, ADSL, ADSS2, AEBP2, AFAP1, AFF4, AFP,
AGA, AGAP3, AGFG1, AGO1, AGO2, AGO4, AGPAT3, AGPAT5, AGPS, AGRN, AHCY, AHNAK2, AJUBA, AK4, AK9, AKAP11, AKAP12, AKAP13, AKIRIN1, AKT2, AKT3, AL022238.3, AL031708.1, AL096711.2, AL121758.1,
AL136295.4, AL136295.5, AL139300.1, AL163636.1, AL355315.1, AL358472.7, AL365205.1, AL441992.2, ALB, ALDH1A3, ALDH2, ALDH3B1, ALG10, ALG3, ALKBH5, ALPP, ALX4, AMER1, AMIGO1, AMMECR1, AMMECR1L, AMOT, AMOTL1, AMOTL2, AMT,
ANAPC13, ANAPC5, ANGEL1, ANKFY1, ANKIB1, ANKRD11, ANKRD12, ANKRD13B, ANKRD13D, ANKRD17, ANKRD33B, ANKRD39, ANKRD40, ANKRD46, ANKRD50, ANKRD52, ANKS1A, ANLN, ANP32E, ANXA11, AP000944.5, AP001931.2, AP1G1, AP1S1, AP1S2,
AP1S3, AP2A1, AP2B1, AP3B1, AP3D1, AP3M1, AP5S1, APAF1, APC, APH1B, API5, APLN, APLP2, APMAP, APOD, APP, AQP11, AR, ARCN1, AREL1, ARFGAP2, ARFGEF1, ARFGEF2, ARFRP1, ARHGAP1,
ARHGAP12, ARHGAP18, ARHGAP19, ARHGAP26, ARHGAP32, ARHGAP35, ARHGAP5, ARHGDIA, ARHGEF12, ARHGEF9, ARIH1, ARK2N, ARL1, ARL10, ARL2, ARL5A, ARL5B, ARL8B, ARMC8, ARMCX1, ARMCX2, ARNT, ARPP19, ARRDC4, ARSB,
ASAP1, ASB1, ASB13, ASCC3, ASH1L, ASNSD1, ASPH, ASPNAT, ASXL1, ATAD5, ATF6, ATF7, ATG13, ATG14, ATG4A, ATG9A, ATIC, ATL2, ATOX1, ATP11A, ATP11C, ATP13A2, ATP13A3, ATP1B1, ATP1B2,
ATP2A2, ATP2B1, ATP2B4, ATP5MC3, ATP6V0B, ATP6V0E2, ATP6V1B2, ATP6V1C1, ATP6V1G1, ATP7B, ATPAF1, ATXN1L, ATXN2, ATXN7L3, ATXN7L3B, AUP1, AURKAIP1, AVL9, AXIN2, B3GALT6, B3GAT3, B3GNT2, B4GALT1, B4GALT5, BACE1,
BACE2, BACH1, BAG1, BAG3, BAG4, BAG5, BAHD1, BAIAP2, BAP1, BAZ2A, BAZ2B, BBC3, BCAP31, BCAS1, BCL2, BCL2L1, BCL2L11, BCL2L13, BCL2L2, BCL2L2-PABPN1, BCL7A, BCL7B, BCL9, BCL9L, BDNF,
BET1L, BGN, BHLHE40, BICD1, BICDL1, BID, BIN1, BIRC5, BLCAP, BLMH, BLOC1S5-TXNDC5, BLOC1S6, BOD1, BOLA3, BPNT2, BPTF, BRD1, BRD4, BRI3, BRK1, BRMS1, BRPF3, BRWD1, BRWD3, BSDC1,
BSG, BTAF1, BTBD2, BTBD3, BTF3, BTF3L4, BTG2, BTLA, BTRC, BUB3, BX470111.1, BZW1, C11orf24, C11orf68, C12orf76, C15orf40, C18orf32, C1orf21, C1orf226, C1QB, C1QTNF5, C2orf42, C2orf68, C5orf24, CA12,
CA2, CA8, CAAP1, CAB39, CABYR, CACNA1I, CACNA2D1, CACNA2D3, CACUL1, CADM3, CALB2, CALM1, CALU, CAMK2A, CAMKK2, CAMKV, CAMSAP1, CAMSAP2, CAMTA1, CAMTA2, CAND1, CANT1, CANX, CAP1, CAP2,
CAPRIN1, CAPZA2, CARD10, CARD19, CARHSP1, CARM1, CARNMT1, CARS1, CASK, CAST, CAVIN1, CBFA2T3, CBFB, CBL, CBX2, CBX4, CBX5, CBX6, CC2D1B, CCDC174, CCDC28A, CCDC47, CCDC50, CCDC6, CCDC78,
CCDC80, CCDC85C, CCDC86, CCDC88C, CCND1, CCND2, CCND3, CCNE1, CCNE2, CCNF, CCNG1, CCNJ, CCNT1, CCNT2, CCNYL1, CCSER1, CCT2, CCT7, CD109, CD151, CD164, CD274, CD2AP, CD37, CD44,
CD48, CD58, CD59, CD80, CD99L2, CDADC1, CDC14A, CDC14B, CDC23, CDC25A, CDC25B, CDC27, CDC37, CDC37L1, CDC42, CDC42BPB, CDC42EP2, CDC42SE2, CDCA4, CDCA5, CDCA7L, CDH1, CDIPT, CDK12, CDK17,
CDK19, CDK4, CDK5R1, CDK6, CDKN1A, CDKN2A, CDON, CDR2, CDS1, CDS2, CDV3, CEBPZOS, CELF1, CELSR1, CEMIP2, CENPB, CENPT, CEP170, CEP170B, CEP20, CEP350, CEP43, CEP55, CEP85, CERK,
CERS6, CFAP45, CFL2, CFLAR, CGGBP1, CGN, CHAC1, CHD1, CHD2, CHD6, CHD9, CHEK1, CHIC1, CHID1, CHM, CHMP3, CHMP4B, CHORDC1, CHP1, CHPF, CHPT1, CHRM3, CHRNE, CHST14, CHST3,
CHUK, CIAPIN1, CIBAR1, CIPC, CISD2, CKAP4, CKAP5, CKB, CLASP1, CLCN3, CLCN5, CLCN7, CLDN1, CLDN12, CLDN4, CLDN6, CLIP4, CLN8, CLOCK, CLPB, CLSTN1, CLTB, CLTC, CLU, CLUH,
CMC4, CMIP, CMPK1, CMTM4, CMTR1, CNBP, CNKSR3, CNNM2, CNNM3, CNOT11, CNOT6, CNOT6L, CNOT7, CNPPD1, CNTNAP1, COBLL1, COG3, COL12A1, COL1A1, COL1A2, COL4A1, COL6A2, COL8A1, COMMD9, COP1,
COPA, COPS7A, COPS7B, COPZ1, COQ6, COQ9, COX10, COXFA4, CPD, CPEB2, CPEB3, CPEB4, CPNE1, CPSF6, CPSF7, CRACR2B, CRAMP1, CREB3L1, CREBL2, CREBRF, CREBZF, CREG1, CRELD1, CRIM1, CRK,
CRKL, CRTC3, CRYBG1, CSDE1, CSF1, CSNK1G2, CSRNP1, CSRNP2, CSTB, CSTPP1, CTBP2, CTC1, CTDSP1, CTDSP2, CTDSPL, CTH, CTNNBIP1, CTNND1, CTSB, CTSF, CTTN, CTTNBP2, CUL2, CUL3, CYB561,
CYB561A3, CYBC1, CYBRD1, CYFIP1, CYFIP2, CYP1B1, CYP26B1, CYP27C1, CYP2S1, CYREN, CYSTM1, DACT2, DAG1, DAGLA, DAPK1, DAPK3, DBI, DBNL, DCAF10, DCAF7, DCAF8, DCAKD, DCP1A, DCP2, DCTN1,
DCTN4, DCTN5, DCUN1D1, DCUN1D4, DDHD2, DDIT4, DDT, DDX17, DDX21, DDX3X, DDX3Y, DDX5, DDX52, DDX54, DDX6, DEDD, DEF8, DENND11, DENND4A, DENND4B, DENND6A, DENR, DEPDC1B, DEPTOR, DESI1,
DGCR2, DGKA, DGKD, DGKE, DHCR24, DHTKD1, DHX30, DHX33, DIAPH1, DICER1, DIP2A, DIPK2A, DIRAS1, DIXDC1, DKK3, DLC1, DLD, DLG1, DLG3, DLL1, DLL4, DLST, DMPK, DMTF1, DMTN,
DNAJA1, DNAJA2, DNAJB4, DNAJC16, DNAJC24, DNAJC5, DNAJC9, DNM1L, DOCK4, DOCK5, DOCK6, DOLPP1, DOP1B, DOT1L, DPAGT1, DPP8, DPY19L4, DPYSL3, DRAM1, DSEL, DSG2, DTD2, DTX2, DUS1L, DUS4L-BCAP29,
DUSP2, DUSP3, DUSP6, DVL1, DVL3, DYNC1I1, DYNC1LI2, DYNLL2, DYNLT3, DYRK1A, DYRK1B, DYRK2, DZIP1, E2F3, E2F7, ECHDC1, ECHDC3, EDA, EDARADD, EDC3, EDRF1, EEA1, EEFSEC, EEIG1, EEIG2,
EFCAB14, EFNA3, EFNB1, EFNB2, EFR3A, EGLN2, EGLN3, EIF1AD, EIF1AX, EIF2AK2, EIF2B1, EIF2S3B, EIF3A, EIF4B, EIF4E, EIF4EBP2, EIF4G1, EIF4H, EIF5B, EIF6, ELF4, ELK4, ELL, ELL2, ELMO2,
ELMOD1, ELOVL1, ELOVL5, ELOVL7, EMC4, EMC6, EMILIN3, EML4, EN2, ENAH, ENC1, ENG, ENPP4, ENSA, ENTPD1, ENTPD4, ENTPD5, ENTPD6, ENTPD7, ENTR1, ENTREP3, EPB41L1, EPB41L4B, EPB41L5, EPC1,
EPHA7, EPM2AIP1, ERAP1, ERC1, ERF, ERG28, ERGIC1, ERI1, ERLIN2, ERMP1, ERRFI1, ESPL1, ESR1, ESRP1, ESRRA, ESRRG, ESYT1, ETFRF1, ETNK1, ETS1, ETV1, ETV3, ETV6, EVI5, EVL,
EXD3, EXOC1, EXOC2, EXOC7, EXOSC2, EXOSC9, EXT1, EXT2, EXTL3, EZH1, EZR, FADS1, FADS2, FAF2, FAM107A, FAM107B, FAM110C, FAM133B, FAM135A, FAM168A, FAM168B, FAM171A1, FAM193B, FAM199X, FAM219A,
FAM222B, FAM234A, FAM50A, FAM78A, FAM81A, FAM89A, FAM91A1, FANCI, FARSA, FASN, FASTK, FAT3, FAT4, FAXC, FBLN1, FBXL18, FBXL20, FBXO10, FBXO21, FBXO22, FBXO3, FBXO33, FBXW11, FBXW7, FCF1,
FDFT1, FECH, FEM1C, FERMT1, FERMT2, FGF2, FGF9, FGFR1, FGFR3, FGFR4, FHDC1, FHIP1A, FHIP2A, FHIP2B, FHL1, FHL2, FIGNL2, FKBP10, FKBP1A, FKBP1C, FKBP5, FKBP9, FKRP, FLCN, FLNA,
FLNB, FLOT2, FMNL3, FN3KRP, FNBP1L, FNDC3A, FNDC3B, FNIP1, FNIP2, FNTA, FOCAD, FOSL2, FOXD2, FOXF1, FOXJ3, FOXK1, FOXK2, FOXO1, FOXO3, FOXP2, FOXP4, FRMD6, FRS2, FRY, FRYL,
FSD1, FSTL1, FSTL4, FUBP1, FURIN, FUT1, FUZ, FXR1, FXR2, FYCO1, FYN, FZD4, FZD6, G2E3, G3BP1, G3BP2, G6PD, GAA, GABARAPL1, GABRA1, GAK, GALC, GALNT1, GALNT4, GALNT7,
GAN, GANAB, GAPVD1, GAREM1, GAS2L3, GATA2, GATA4, GATAD2A, GATC, GBA2, GBF1, GCC1, GCC2, GCHFR, GCLC, GDA, GDI2, GET4, GFAP, GFPT1, GGA3, GID4, GID8, GIGYF1, GIMAP1-GIMAP5,
GIMAP5, GIT1, GLCE, GLIPR1, GLS, GLT1D1, GLTP, GLUD1, GMEB2, GMPR2, GNA12, GNAI3, GNAL, GNAQ, GNAS, GNB1, GNG12, GNG7, GNL3L, GNPNAT1, GNPTAB, GNS, GOLGA1, GOLGA2, GOLGA3,
GOLGA4, GOLGA7, GOLIM4, GOLM2, GOLT1B, GORASP1, GORASP2, GOSR1, GOT2, GPAM, GPAT4, GPATCH8, GPBP1L1, GPC3, GPM6B, GPR107, GPR137, GPR180, GPR27, GPR63, GPRASP1, GPRC5A, GPX1, GRAMD2A, GRAMD2B,
GRAMD4, GRB10, GRB2, GRIA2, GRIN1, GRK2, GRK3, GSE1, GSK3B, GSTCD, GTF2H1, GTF3C3, GTF3C4, GTF3C5, GTPBP1, GUF1, GYS1, H2AZ2, H2BC21, HACD3, HADH, HAGHL, HAPSTR1, HAS2, HAS3,
HAUS3, HBP1, HDAC7, HDGF, HEATR5A, HECTD1, HECTD4, HEG1, HELLS, HELZ, HEY1, HGH1, HGSNAT, HIC1, HIC2, HID1, HINT1, HIPK2, HIPK3, HIRA, HIVEP2, HK2, HLA-DQA1, HMBOX1, HMBS,
HMCES, HMGA1, HMGA2, HMGB3, HMGXB3, HNF4A, HNRNPA0, HNRNPA1, HNRNPA2B1, HNRNPDL, HOXA10, HOXA3, HOXA7, HOXC11, HOXC13, HOXC8, HOXD1, HPS3, HPS4, HRK, HS6ST1, HSDL2, HSPA4L, HSPA8, HSPB7,
HSPG2, HTRA1, HYCC2, HYOU1, IAH1, IARS1, ICMT, ID3, IER2, IFNAR1, IFNLR1, IFRD2, IGF1R, IGF2, IGF2BP3, IGF2R, IGHMBP2, IGSF3, IHH, IKBKB, IKZF2, IL10RB, IL18BP, IL1R1, IL2RB,
IL4R, IL6R, ILF3, ILRUN, INCENP, ING5, INO80B-WBP1, INPP1, INSR, IP6K1, IPO4, IPO7, IPO8, IPO9, IPPK, IQGAP1, IRAK1, IRAK2, IRF1, IRF2BP1, IRF2BP2, IRF2BPL, IRF4, IRS1, IRS2,
IRS4, ISCA2, ISLR, ISOC1, IST1, ITGA2, ITGB5, ITGB8, ITPR1, ITPRIPL2, ITSN2, IVNS1ABP, JADE1, JADE2, JAGN1, JAM3, JARID2, JCAD, JOSD1, JPH1, JPT2, JUNB, JUP, KANK1, KATNAL1,
KATNB1, KAZN, KBTBD2, KCMF1, KCNC2, KCNC4, KCNG3, KCNH2, KCNJ11, KCNK1, KCNK5, KCNN4, KCNT2, KCTD12, KCTD2, KCTD20, KCTD3, KCTD5, KCTD8, KDELR2, KDM6A, KDM7A, KDR, KDSR, KIAA0319L,
KIAA0408, KIAA1671, KIF18B, KIF1A, KIF1B, KIF1C, KIF21A, KIF23, KIF2A, KIF3B, KIF5A, KIF5B, KITLG, KLC1, KLC2, KLF7, KLHDC10, KLHDC3, KLHL11, KLHL15, KLHL21, KLHL26, KLHL28, KMT2A, KMT2C,
KMT2D, KMT5A, KPNA1, KPNA3, KPNA5, KPNA6, KPNB1, KRAS, KXD1, L1CAM, LAMC1, LAMP1, LAMP2, LAMP3, LAMTOR3, LAMTOR4, LANCL1, LAPTM5, LARGE2, LARP1, LARP1B, LARP4B, LATS1, LATS2, LCOR,
LCORL, LCP1, LDB3, LDOC1, LFNG, LIMD1, LIMS1, LIN28B, LIPH, LITAF, LLGL2, LMAN1, LMAN2, LMAN2L, LMBR1L, LMOD1, LOXL2, LPIN2, LPP, LRATD2, LRCH3, LRCH4, LRIF1, LRIG1, LRIG2,
LRP6, LRPAP1, LRPPRC, LRRC1, LRRC14, LRRC3, LRRC32, LRRC47, LRRC57, LRRC58, LRRC61, LRRFIP2, LRRTM2, LRSAM1, LSM11, LSM14B, LSM4, LSM7, LSS, LTAP1, LTBP1, LTBP3, LTBP4, LUC7L3, LURAP1L,
LUZP1, LY6E, LY9, LYPD5, LYPLA2, M6PR, MACC1, MACO1, MADD, MAFG, MAFK, MAGI1, MAMDC2, MAMSTR, MAN2A2, MAN2B1, MANBAL, MAP1A, MAP1B, MAP1S, MAP2K1, MAP2K2, MAP2K3, MAP2K7, MAP3K2,
MAP3K21, MAP3K4, MAP3K7, MAP3K9, MAP4, MAP7, MAPK1, MAPK11, MAPK14, MAPK3, MAPK8, MAPK9, MAPKAPK3, MAPKAPK5, MAPRE1, MAPRE2, MATCAP2, MAU2, MBNL1, MBNL2, MBP, MBTPS2, MCC, MCFD2, MCM2,
MCM3, MCRIP2, MCU, MDN1, MECOM, MECP2, MED1, MED11, MED13, MED15, MED21, MED22, MED26, MEF2D, MEPCE, METTL16, MEX3A, MEX3C, MFAP3, MFRP, MGAT4A, MGRN1, MGST1, MIA-RAB4B, MIB1,
MICALL1, MICU1, MID1, MIDEAS, MIDN, MIEF2, MIER2, MIER3, MIGA1, MINK1, MKNK1, MKX, MLEC, MLLT1, MLLT6, MLPH, MLXIP, MMACHC, MMD, MME, MMP16, MMP3, MMS19, MN1, MNMIP1,
MNT, MOB3A, MOB3B, MOB4, MON1B, MON2, MORF4L1, MOSMO, MOV10, MPC1, MPP2, MPP7, MPRIP, MPZL1, MPZL3, MRGBP, MRPL11, MRPL14, MRPL19, MRPL35, MRPL37, MRPL4, MRPL50, MRPS16, MRPS18A,
MRPS2, MRPS23, MSL1, MSN, MST1R, MT1E, MT2A, MTAP, MTARC1, MTCL1, MTFR1L, MTHFR, MTMR1, MTMR3, MTMR4, MTMR9, MTPAP, MTPN, MTR, MTRR, MTSS2, MTURN, MXD3, MYADM, MYB,
MYBL1, MYEF2, MYH10, MYL6, MYLK, MYO18A, MYO1B, MYO1C, MYO1G, MYO5A, MYO5B, MYT1L, MZB1, N4BP1, NAA15, NAA25, NAA30, NAA40, NAA60, NABP1, NACC1, NACC2, NAE1, NAP1L4, NAPG,
NARF, NARS1, NAT10, NAV1, NBEA, NBN, NBR1, NCAM1, NCAPD2, NCAPG, NCBP2AS2, NCKIPSD, NCOA4, NCOR2, NCS1, NDRG4, NDST1, NEBL, NECAP1, NECTIN1, NECTIN2, NEDD4L, NEMP1, NEO1, NEURL4,
NEXMIF, NF1, NF2, NFAT5, NFATC3, NFE2L1, NFIB, NFIC, NFIX, NFKB1, NFS1, NFYC, NGLY1, NHERF2, NHLRC2, NHLRC3, NHSL1, NHSL3, NID1, NIN, NIPA1, NISCH, NKAP, NKX3-1, NLRX1,
NMD3, NMNAT2, NMT1, NNT, NOB1, NOC2L, NOL4L, NOTCH2, NPEPPS, NPLOC4, NPM1, NPR3, NPRL3, NPTN, NR2C2, NR2F6, NR4A1, NRARP, NRBP1, NRBP2, NRN1, NRP2, NRXN3, NSD1, NSD2,
NSMCE3, NSMF, NT5C2, NTN1, NTRK2, NUAK1, NUAK2, NUCKS1, NUDCD3, NUDT21, NUFIP2, NUP133, NUP160, NUP188, NUP210, NUP50, NUP58, NUP98, NXPH1, NYNRIN, OAF, OAS3, OBSCN, OCRL, ODC1,
OGA, OGFR, OGT, OIP5, OLR1, OMG, ONECUT2, ORAI2, ORMDL3, OSBPL3, OSTM1, OTUB1, OTUD4, OTUD7B, OTX1, OXA1L, OXSM, OXSR1, P3H2, PABIR1, PABIR2, PABPC4L, PABPN1, PAFAH1B1, PAFAH1B2,
PAFAH2, PAG1, PAGR1, PAICS, PAK1, PAK2, PALD1, PALM2AKAP2, PALS1, PAM, PAN3, PANK1, PANK2, PANX1, PAPOLG, PAPPA, PAQR3, PAQR4, PARD6B, PARD6G, PARM1, PARP12, PAWR, PAX9, PAXIP1,
PBDC1, PC, PCDH1, PCDHA1, PCDHA10, PCDHA11, PCDHA12, PCDHA13, PCDHA2, PCDHA3, PCDHA4, PCDHA5, PCDHA6, PCDHA7, PCDHA8, PCDHA9, PCDHAC1, PCDHAC2, PCGF5, PCID2, PCMT1, PCNP, PCNX1, PCOLCE, PCSK6,
PCTP, PCYT1A, PDAP1, PDCD11, PDCD4, PDCL, PDE3B, PDE4A, PDE4D, PDGFA, PDIA6, PDIK1L, PDK1, PDK2, PDK4, PDLIM5, PDP1, PDPK1, PDPR, PDRG1, PDXDC1, PDZD8, PEAK1, PECAM1, PEDS1,
PEDS1-UBE2V1, PEG10, PELP1, PER1, PERP, PEX10, PEX12, PEX13, PEX19, PEX26, PEX5, PFKFB3, PFKFB4, PFKL, PFKM, PGAM5, PGAP3, PGAP6, PGD, PGS1, PHACTR1, PHACTR2, PHAF1, PHB1, PHC2,
PHC3, PHF19, PHF20, PHF3, PHIP, PHKA1, PHLDA3, PHLPP2, PHYHIP, PI4K2A, PI4K2B, PI4KB, PIAS1, PIAS2, PIEZO1, PIEZO2, PIGB, PIGQ, PIGS, PIK3C2A, PIK3C2B, PIK3CB, PIK3R1, PIK3R2, PIKFYVE,
PIM1, PIM2, PIM3, PIP4K2C, PIP4P1, PIP5K1A, PIP5K1C, PISD, PITPNA, PITPNM3, PKD1, PKDCC, PKN2, PLA2G12A, PLA2G15, PLAG1, PLAGL1, PLBD2, PLD1, PLEC, PLEKHA1, PLEKHA3, PLEKHA5, PLEKHB2, PLEKHG3,
PLEKHG4, PLEKHH1, PLOD2, PLPP1, PLPP2, PLPP3, PLPP6, PLPPR2, PLRG1, PLSCR4, PLXNA1, PLXNA2, PLXNB2, PLXNC1, PLXND1, PMEPA1, PMP22, PMPCB, PNISR, PNP, PNPLA6, PNPO, PNRC2, POC1B-GALNT4, PODXL,
POF1B, POLD3, POLDIP3, POLR1A, POLR1D, POLR1F, POLR2D, POLR3D, POLR3F, POM121, POM121C, PON2, POPDC1, POU2F1, POU3F2, PPARA, PPARGC1A, PPARGC1B, PPFIA3, PPIF, PPIG, PPIH, PPIL1, PPIL2, PPIL4,
PPM1A, PPM1D, PPM1E, PPM1F, PPM1H, PPM1K, PPP1CA, PPP1R12A, PPP1R12B, PPP1R12C, PPP1R14C, PPP1R16B, PPP1R2, PPP1R3B, PPP1R9B, PPP2R1A, PPP2R1B, PPP2R2D, PPP2R5C, PPP3CB, PPP3R1, PPP4R1, PPP5C, PPP6C, PPP6R3,
PPRC1, PPT1, PPTC7, PRAF2, PRDM4, PRELID3B, PRKAA1, PRKAA2, PRKAB2, PRKACA, PRKAG2, PRKAR1A, PRKAR2A, PRKCD, PRKCI, PRLR, PRMT2IP, PROM2, PROX1, PRPS2, PRR11, PRR13, PRRC2C, PRSS22, PRTG,
PRUNE1, PSAP, PSAT1, PSKH1, PSMB5, PSMD4, PSMD7, PSME3, PTBP1, PTBP2, PTBP3, PTCD3, PTCH1, PTDSS1, PTGFRN, PTGR3, PTK2B, PTK7, PTPA, PTPN1, PTPN12, PTPN3, PTPN4, PTPRD, PTPRF,
PTPRJ, PTPRN, PURA, PVR, PWWP2B, PXDN, PXDNL, PXN, PYCR2, PYGO2, PYM1, QARS1, QKI, QPRT, QSER1, QSOX1, QSOX2, QTRT2, RAB10, RAB11FIP1, RAB11FIP2, RAB11FIP3, RAB11FIP5, RAB12, RAB1A,
RAB1B, RAB22A, RAB23, RAB3B, RAB3D, RAB40B, RAB40C, RAB4B, RAB4B-EGLN2, RAB6B, RAB8A, RAB8B, RAB9A, RABGAP1, RACGAP1, RAD23A, RAD23B, RAD50, RAD9A, RAF1, RAI1, RAI14, RALGAPB, RAMAC, RAN,
RANBP10, RANBP3, RANBP6, RANBP9, RANGAP1, RAP2C, RAPGEF1, RAPGEF2, RAPGEFL1, RAPH1, RARB, RARG, RARS1, RASEF, RASGEF1B, RASSF5, RASSF8, RBBP6, RBFOX2, RBL1, RBM12, RBM15, RBM20, RBM23, RBM24,
RBM25, RBM33, RBM4B, RBM7, RBMS1, RBMS2, RBPJ, RBSN, RCE1, RCOR1, RECK, REEP1, REEP3, RELN, RELT, RET, RETREG2, REV3L, RFK, RFWD3, RGL1, RGMA, RGMB, RGP1, RGS3,
RGS5, RHBDL1, RHEB, RHOBTB2, RHOBTB3, RHOF, RHOG, RHOJ, RHOT2, RHPN1, RHPN2, RIC1, RIC8A, RIC8B, RICTOR, RIF1, RIMKLB, RIMOC1, RIMS3, RLIM, RMDN3, RMP64, RNASE4, RNF10, RNF111,
RNF114, RNF122, RNF125, RNF138, RNF139, RNF144B, RNF149, RNF152, RNF166, RNF168, RNF213, RNF216, RNF217, RNF24, RNF31, RNF38, RNF41, RNF43, RNF44, RNF8, RNH1, RNMT, RNPS1, ROBO2, ROCK2,
RORA, RORB, RPIA, RPL14, RPL17-C18orf32, RPL28, RPLP0, RPP25, RPRD1B, RPRD2, RPS6KA3, RPS6KA4, RPS6KB1, RPUSD1, RRAGA, RRAGC, RRAGD, RRAS2, RREB1, RRP1B, RSBN1, RSF1, RTCB, RTF1, RTF2,
RTL10, RTL8A, RTL8C, RTN3, RTN4, RUBCNL, RUNX1T1, RUSF1, RYBP, SACM1L, SALL1, SAMD10, SAMD4A, SAMD8, SARAF, SAT1, SATB2, SAV1, SBF1, SBNO1, SBNO2, SCAF8, SCAI, SCAMP1, SCAMP4,
SCAMP5, SCAP, SCARB1, SCD, SCN2A, SCN2B, SCOC, SCRN1, SDC4, SDHAF2, SEC14L1, SEC22C, SEC24A, SEC61A1, SEH1L, SEL1L, SELENOI, SELENON, SELENOS, SEMA3B, SEMA6B, SEMA6D, SEMA7A, SENP2, SENP5,
SEPTIN11, SEPTIN2, SEPTIN3, SERF2, SERINC2, SERP1, SERPINB2, SESN1, SESN2, SESN3, SESTD1, SETD1B, SETD3, SETD5, SETD7, SF3A1, SF3A2, SF3A3, SFT2D3, SFXN1, SFXN2, SGCA, SGK1, SGMS2, SH2B3,
SH2D3C, SH3BGRL2, SH3BP4, SH3BP5L, SH3PXD2A, SH3PXD2B, SHC2, SHC3, SHISA5, SHMT1, SHOC2, SHPRH, SHROOM3, SIAH1, SIDT1, SIK1, SIK2, SINHCAF, SIPA1L2, SIRPA, SIX4, SKI, SKIL, SLAMF7, SLC10A7,
SLC11A2, SLC12A2, SLC15A4, SLC16A1, SLC16A6, SLC17A5, SLC19A2, SLC1A2, SLC1A5, SLC20A2, SLC22A15, SLC22A17, SLC22A23, SLC25A22, SLC25A23, SLC25A24, SLC25A36, SLC25A37, SLC25A38, SLC25A39, SLC29A2, SLC2A3, SLC2A4, SLC2A8, SLC30A10,
SLC30A4, SLC31A2, SLC35A4, SLC35B2, SLC35E1, SLC35F5, SLC35G1, SLC36A1, SLC38A1, SLC38A12, SLC38A4, SLC38A9, SLC39A1, SLC39A10, SLC39A14, SLC39A9, SLC41A2, SLC41A3, SLC44A1, SLC44A2, SLC45A3, SLC46A1, SLC46A3, SLC47A1, SLC4A7,
SLC5A3, SLC5A6, SLC60A1, SLC66A1, SLC66A2, SLC68A1, SLC6A11, SLC6A15, SLC6A8, SLC6A9, SLC7A1, SLC7A2, SLC7A5, SLC7A6, SLC9A1, SLC9A6, SLC9A8, SLF2, SLIT2, SMAD2, SMAD3, SMAD4, SMAD5, SMAD7, SMAP1,
SMARCA1, SMARCD2, SMG5, SMIM13, SMPD1, SMURF1, SMURF2, SMYD4, SMYD5, SNAP23, SNAP47, SNCG, SNN, SNRK, SNRPA1, SNRPB2, SNRPC, SNRPN, SNTB2, SNURF, SNX1, SNX11, SNX16, SNX17, SNX9,
SOCS5, SOCS6, SOD2, SON, SORBS2, SORT1, SOS2, SOWAHC, SOX13, SOX5, SOX6, SP1, SP2, SPARC, SPATA2, SPECC1L, SPEN, SPINT2, SPOP, SPOUT1, SPPL2B, SPRED1, SPRTN, SPRY4, SPRYD3,
SPTAN1, SPTBN1, SPTBN2, SPTLC1, SPTY2D1, SQSTM1, SRCAP, SREBF2, SREK1, SRGAP1, SRP68, SRP72, SRPK1, SRPRA, SRPRB, SRPX, SRRM1, SRRM4, SRSF1, SRSF11, SRSF2, SRSF5, SRSF9, SRXN1, SSH2,
SSH3, SSR1, SSRP1, SSU72, ST3GAL1, ST3GAL4, ST3GAL6, ST6GAL1, STAM2, STARD13, STARD7, STAT3, STAT5A, STEAP3, STIP1, STK10, STK17A, STK33, STK35, STK38, STK38L, STK40, STMN2, STMND1, STRADA,
STRN4, STX16, STX17, STX1A, STX3, STX4, STX5, STX6, STXBP1, STXBP3, STXBP5, STYX, SUCLA2, SUCO, SUGT1, SULT4A1, SUMO3, SUN1, SUPT16H, SURF4, SUSD6, SUZ12, SVEP1, SVIL, SVIP,
SYDE1, SYDE2, SYNJ1, SYNPO, SYNRG, SYPL1, SYS1, SYT14, TAB3, TACC1, TACO1, TADA2B, TAF7, TAF8, TAF9B, TANC2, TAOK1, TAOK2, TARBP2, TARS2, TATDN2, TBC1D10B, TBC1D13, TBC1D14, TBC1D16,
TBC1D20, TBC1D24, TBC1D2B, TBC1D31, TBC1D7, TBC1D8, TBC1D9, TBCC, TBCCD1, TBCEL, TBK1, TBL1X, TBL1XR1, TBP, TBPL1, TBX2, TBX3, TCAIM, TCAP, TCF3, TCF4, TCP1, TCTN1, TEAD1, TECPR2,
TELO2, TENM2, TEPSIN, TES, TET3, TFAP2A, TFAP2C, TFAP4, TFCP2, TFG, TFPI2, TFRC, TGFBR3, TGFBRAP1, TGIF2, TGOLN2, THAP6, THBS1, THEM6, THEMIS2, THRB, THSD4, THUMPD1, THY1, TICRR,
TIGAR, TIMM10B, TIMP2, TK2, TLE4, TLK1, TLL1, TLN1, TM4SF1, TM7SF3, TMBIM1, TMBIM6, TMCC1, TMED10, TMED8, TMED9, TMEM100, TMEM109, TMEM121B, TMEM123, TMEM126A, TMEM127, TMEM130, TMEM135, TMEM138,
TMEM154, TMEM161A, TMEM161B, TMEM167A, TMEM167B, TMEM168, TMEM178B, TMEM181, TMEM183A, TMEM184A, TMEM184B, TMEM219, TMEM229B, TMEM245, TMEM250, TMEM255A, TMEM258, TMEM259, TMEM268, TMEM33, TMEM41A, TMEM41B, TMEM43, TMEM45B, TMEM63B,
TMEM70, TMEM87A, TMEM87B, TMPPE, TMTC4, TMX3, TNFAIP1, TNFAIP3, TNFRSF10B, TNFRSF1A, TNFSF9, TNIK, TNIP2, TNKS, TNPO1, TNRC6A, TNRC6B, TNS1, TOB2, TOLLIP, TOM1L2, TOMM20, TOMM34, TOMM6, TOP3A,
TOR3A, TOR4A, TP53BP2, TP53INP1, TP53INP2, TPM1, TPM2, TPM3, TPPP3, TPRG1L, TPT1, TRABD2B, TRAF4, TRAK1, TRAM1, TRAM2, TRANK1, TRAPPC10, TRAPPC2B, TRAPPC4, TRIB1, TRIM11, TRIM16, TRIM35, TRIM37,
TRIM44, TRIM66, TRIP10, TRIP11, TRMT112, TRMU, TRPC4AP, TSC1, TSC22D1, TSC22D2, TSC22D3, TSEN15, TSPAN14, TSPAN17, TSPAN3, TSPAN5, TSPYL2, TSPYL4, TSPYL5, TTC17, TTC23, TTC38, TTC39C, TTL, TTN,
TTPAL, TUBA1A, TUBB3, TUFT1, TULP3, TUSC3, TVP23B, TXLNA, TXLNG, TXN2, TXNDC5, TXNIP, TYRO3, U2SURP, UAP1L1, UBA6, UBAP1, UBE2A, UBE2B, UBE2D3, UBE2E1, UBE2H, UBE2I, UBE2K, UBE2O,
UBE2Q1, UBE2Q2, UBE2QL1, UBE2R2, UBE2V1, UBE2W, UBE2Z, UBE3B, UBE3C, UBE4A, UBE4B, UBFD1, UBL3, UBL4A, UBN1, UBN2, UBR3, UCP2, UFC1, UFL1, UGT8, UHMK1, UHRF2, UNC119B, UNC13A,
UNC5B, UNG, UNKL, UPF1, UPF2, UQCC1, UQCR11, UQCRC2, URGCP, UROS, USP10, USP12, USP13, USP14, USP15, USP19, USP22, USP24, USP25, USP3, USP31, USP32, USP38, USP42, USP44,
USP53, USP6NL, USP7, USP9X, UTP25, UTRN, VAMP1, VAMP8, VANGL1, VANGL2, VAPA, VAPB, VASP, VAT1, VCL, VDAC1, VDAC3, VEGFA, VEGFB, VEZT, VMA12, VMA21, VMP1, VPS13A, VPS26C,
VPS33B, VPS36, VPS37B, VPS37C, VPS4A, VPS50, VPS51, VSIG10, VTA1, VTCN1, VTI1A, VTI1B, WAPL, WARS2, WASF2, WASHC4, WASL, WBP1, WBP11, WBP1L, WBP2, WDCP, WDR20, WDR33, WDR37,
WDR4, WDR43, WDR47, WDR75, WDR82, WDR83OS, WDTC1, WEE1, WIPF1, WIPI2, WNK3, WNT10B, WNT3A, WNT5B, WSB1, WWP1, WWP2, XIAP, XIRP2, XPC, XPNPEP3, XPO5, XPO6, XPO7, XPOT,
XPR1, XRCC2, XRCC5, XRN1, YAP1, YIF1B, YIPF4, YIPF6, YME1L1, YOD1, YRDC, YTHDC1, YTHDF1, YWHAE, YWHAG, YWHAH, YWHAQ, ZBED6, ZBTB10, ZBTB11, ZBTB16, ZBTB20, ZBTB33, ZBTB34, ZBTB37,
ZBTB39, ZBTB40, ZBTB43, ZBTB44, ZBTB46, ZBTB47, ZBTB5, ZBTB7B, ZC3H11A, ZC3H12C, ZC3HAV1L, ZCCHC14, ZCCHC2, ZCCHC24, ZCCHC3, ZCCHC4, ZDHHC16, ZDHHC17, ZDHHC18, ZDHHC22, ZDHHC23, ZDHHC24, ZDHHC9, ZER1, ZFAND3,
ZFAND5, ZFHX2, ZFHX3, ZFHX4, ZFP1, ZFP28, ZFYVE1, ZFYVE26, ZHX1, ZIC5, ZKSCAN1, ZKSCAN2, ZKSCAN8, ZMAT3, ZMYM2, ZMYND11, ZMYND8, ZNF106, ZNF117, ZNF134, ZNF148, ZNF202, ZNF212, ZNF217, ZNF264,
ZNF267, ZNF275, ZNF280D, ZNF286A, ZNF326, ZNF33B, ZNF346, ZNF362, ZNF367, ZNF397, ZNF436, ZNF445, ZNF501, ZNF503, ZNF512B, ZNF518A, ZNF532, ZNF592, ZNF609, ZNF622, ZNF623, ZNF627, ZNF652, ZNF664, ZNF678,
ZNF701, ZNF704, ZNF740, ZNF91, ZNHIT6, ZNRF2, ZNRF3, ZRANB1, ZSCAN22, ZSCAN25, ZSCAN9, ZSWIM3, ZYX
